Organism: Homo sapiens
Source: Enrichr library ChEA 2022
Set type: target genes near binding peaks of a transcription factor in ChIP experiments
Resource: https://maayanlab.cloud/chea3/

Genes (1605):
AAGAB, AAK1, AATF, ABCG1, ABCG2, ABCG8, ABHD5, ACAD10, ACAP2, ACBD3, ACBD6, ACER1, ACER3, ACHE, ACSS2, ACTB, ACTR1A, ACTR8, ACVR1B, ADAM17, ADAMTS6, ADAR, ADCK5, ADCY6, ADD2,
ADH6, ADPGK, ADRA2B, ADRB3, AFG3L2, AGFG1, AGFG2, AGPAT3, AHDC1, AHRR, AIF1L, AKT2, ALDH18A1, ALDH3B1, ALDH5A1, ALG1L2, ALOX12B, ALOX5AP, ALPL, AMBRA1, AMPD2, AMZ1, ANGPTL2, ANGPTL3, ANGPTL5,
ANGPTL7, ANK2, ANKDD1A, ANKHD1, ANKK1, ANKRD12, ANKRD17, ANKRD31, ANKRD33B, ANKRD36, ANKRD44, ANKRD50, ANKRD55, ANKRD6, ANKS1B, ANXA13, AOAH, AP1M2, AP2A1, AP3S1, APEH, APOD, APTX, AQP1, AQP10,
ARAP3, ARB2A, ARGFX, ARHGAP27, ARHGAP39, ARHGEF37, ARL15, ARL17A, ARL2BP, ARL5B, ARL8B, ARMC2, ARPC1A, ARRDC3, ARSJ, ASAH2, ASB6, ASGR1, ASGR2, ASPG, ASPRV1, ASRGL1, ASXL3, ATAD2B, ATG16L1,
ATG2A, ATIC, ATOH8, ATOX1, ATP1A1, ATP2A2, ATP2C1, ATP6V0A1, ATP6V1C2, ATP6V1E1, ATP6V1F, ATP6V1G3, AUH, AVP, AVPR1B, AZI2, AZIN1, B3GNT7, B4GALNT3, B4GALT2, B4GALT5, BAG3, BAMBI, BAZ1A, BBS4,
BCAR3, BCAS2, BCAT2, BCL2L13, BCL6, BCLAF1, BCOR, BEST4, BHLHE40, BHLHE41, BLM, BMP1, BMPR1A, BMS1, BNC1, BPHL, BRD4, BRIP1, BRPF3, BSN, BST2, BTBD2, BTG1, BTN2A1, BTN3A1,
BTN3A2, BTRC, C1QTNF2, C1R, C1S, CA11, CACNA2D3, CACNB1, CAD, CALB1, CALML3, CALML4, CAMK2G, CAND2, CAPG, CAPN1, CAPN11, CAPRIN1, CARD8, CARD9, CARM1, CASD1, CASP10, CBFA2T2, CBX4,
CBX5, CBX8, CCDC120, CCDC69, CCDC7, CCDC70, CCDC83, CCKAR, CCNH, CCNJL, CCNK, CCS, CCT7, CD14, CD177, CD1B, CD1D, CD1E, CD24, CD300E, CD300LD, CD320, CD34, CD59, CD81,
CD82, CD93, CDC23, CDC25A, CDC34, CDC42EP4, CDC42SE2, CDC5L, CDCA8, CDCP1, CDH5, CDHR3, CDK11B, CDK5R2, CDK5RAP2, CDKAL1, CDKN2C, CDRT4, CEACAM6, CEACAM8, CECR2, CEL, CELA2B, CELF3, CELF6,
CENPV, CEP120, CETP, CHAF1A, CHCHD4, CHCHD5, CHIA, CHRAC1, CHRDL2, CHRNA5, CHRNA7, CHRNB3, CHRNE, CHST15, CHST3, CIB4, CIC, CIITA, CIMAP1A, CINP, CIT, CITED2, CKAP4, CKM, CLCN3,
CLCNKB, CLDN14, CLDN19, CLEC14A, CLEC1A, CLEC3B, CLEC4G, CLIP2, CLK4, CLN6, CLN8, CLOCK, CLPB, CLSTN2, CLTCL1, CMTM7, CNIH4, CNOT12, CNOT3, CNRIP1, COL16A1, COL19A1, COL23A1, COL2A1, COL4A3,
COL5A1, COL5A2, COL9A2, COMMD9, COPB1, COPS7A, COQ2, COQ7, COX4I2, COX7C, CPNE2, CPNE9, CPT1A, CR1L, CREB3L2, CREB5, CREBL2, CREG2, CRHR2, CRYL1, CSF1R, CSF2, CSNK1G3, CTBP2, CTNNB1,
CTPS2, CTR9, CTSB, CUL1, CUL5, CUTC, CWF19L1, CX3CR1, CXCL17, CXCR2, CYBB, CYCS, CYP17A1, CYP1A1, CYP26A1, CYP27C1, CYP2A6, CYP2A7, CYP4A11, CYP4A22, CYP4X1, CYP4Z1, CYSLTR2, DAB2, DACT1,
DACT3, DAGLA, DAGLB, DAP, DAPP1, DCAF17, DCAF5, DCD, DCDC1, DCLRE1A, DCST2, DCTN4, DDIT4L, DDX17, DDX19A, DDX4, DDX41, DDX47, DDX50, DDX56, DEFB118, DEGS1, DENND2A, DENND3, DENND5B,
DEPDC7, DGCR2, DHRS7B, DHX30, DIO3, DLG1, DMP1, DMRTC2, DNAH12, DNAH14, DNAJB5, DNAJC11, DNAJC14, DNAJC18, DNASE1L3, DND1, DNLZ, DNM1L, DNMT3A, DOK1, DOT1L, DPEP3, DPF3, DPP9, DPRX,
DPYS, DR1, DRC8, DSCAM, DSPP, DST, DTWD2, DUSP10, DUSP11, DUSP13B, DUSP22, DYNC1I2, EBF1, ECD, EEF1A1, EFCAB8, EFHD2, EFNA5, EFR3A, EGLN2, EHBP1L1, EHD1, EHD4, EIF1AX, EIF2S3,
EIF3B, EIF4EBP3, ELF2, ELL2, EMP1, ENDOG, ENGASE, EPC1, EPHA10, EPHA2, EPHB3, EPPK1, EPS8, ERAP1, ERBB3, ERGIC1, ERI1, ETHE1, ETV1, EVI5L, EXOC7, EZR, F12, FABP6, FAF2,
FAM156B, FAM167A, FAM174A, FAM181B, FAM50B, FAM53A, FAM81A, FAM91A1, FBF1, FBLL1, FBLN2, FBXL14, FBXL15, FBXL22, FBXO10, FBXO22, FBXO3, FBXO31, FBXO32, FBXO36, FBXO38, FER1L6, FEV, FGF1, FGF21,
FGF23, FGFBP3, FGFRL1, FHIT, FICD, FIGNL1, FIGNL2, FKBP4, FLRT1, FMOD, FOXE1, FOXF1, FOXI3, FOXN3, FOXN4, FOXO4, FPR1, FPR2, FRAS1, FREM3, FRG1, FSIP1, FSTL4, FUT2, FXYD6,
G0S2, GAA, GALNT6, GANAB, GAPT, GARNL3, GAS1, GATAD1, GATAD2A, GCKR, GCM1, GCNT2, GDF11, GDF9, GDPD5, GFI1B, GFM1, GFRA3, GGA2, GHDC, GIMAP2, GIMAP6, GJB2, GLTP, GLYATL1,
GMIP, GNA11, GNA15, GNAI2, GNB3, GNL2, GOLGA6D, GOLGA6L10, GOLGA7B, GOT1, GP6, GP9, GPIHBP1, GPLD1, GPNMB, GPR12, GPR155, GPR173, GPR176, GPR20, GPR37L1, GPR62, GPR83, GPR87, GPRIN3,
GPX5, GPX6, GRB7, GREM1, GRHL1, GRIA4, GRIK5, GRIP2, GRIPAP1, GRPEL2, GRTP1, GSDMC, GSTA2, GSTM2, GTF3C2, GTF3C5, GTF3C6, GTPBP2, GUCA1A, GUCY2C, H6PD, HABP4, HACL1, HADHB, HAPLN4,
HAS1, HAUS6, HAX1, HBA2, HBEGF, HCN2, HDAC11, HDAC2, HDAC6, HEMK1, HERC6, HES2, HES4, HESX1, HIBADH, HIC2, HIP1, HIPK4, HIVEP1, HIVEP2, HIVEP3, HK3, HLF, HMGCR, HMX2,
HMX3, HOMER1, HOMEZ, HOXA3, HOXB1, HOXC4, HOXC9, HPCAL1, HPGD, HPS1, HPSE, HRC, HRH2, HRNR, HS3ST6, HSCB, HSD11B1, HSD17B12, HSD17B14, HSD3B7, HSFX2, HSPA9, HTR3A, HTR3B, HTR7,
HTT, HYAL3, HYI, IAH1, ICOSLG, ID1, IFFO1, IFNK, IFT88, IGF1, IGF2BP2, IGFL3, IGFN1, IGSF10, IL12RB1, IL21R, IL23R, IL34, IL4, IL5, IMPG2, INO80E, IP6K1, IP6K2, IQCB1,
IQSEC1, IQUB, IRAK1, IRF1, IRF5, IRX5, ISCA2, ISG20, ISOC2, ISX, ITGA11, ITGA5, ITGAL, ITGAX, ITGB4, ITM2C, ITPKC, IZUMO1, JPH3, KANK2, KATNA1, KBTBD2, KBTBD7, KCNC4, KCNJ13,
KCNJ6, KCNK16, KCNMB1, KCNN3, KCTD5, KCTD6, KDM2A, KDM2B, KDM3B, KDM4A, KDM4C, KDM6B, KDR, KHDC1L, KIAA1191, KIAA1549, KIAA1586, KIF11, KIF14, KIF1A, KIFAP3, KIR2DS4, KL, KLF16, KLF2,
KLF6, KLHDC10, KLHL38, KLHL7, KLHL8, KLK12, KPNA6, KPNA7, KRAS, KREMEN2, KRT10, KRT16, KRT17, KRT19, KRT33A, KRT33B, KRT37, KRT72, KRT74, KRTAP1-3, KRTAP2-2, KSR1, LACTB, LAIR1, LAMA5,
LARS2, LCAT, LCE1B, LCE3A, LCN1, LCN9, LDB1, LEKR1, LENEP, LENG8, LETM1, LFNG, LGALS3BP, LILRA4, LILRA5, LILRB3, LILRB4, LIMA1, LMNB1, LMO2, LMTK3, LRP2BP, LRPPRC, LRRC1, LRRC17,
LRRC37B, LRRC4, LRRC41, LRRC46, LRRC4B, LRRC55, LSM5, LTBP4, LTBR, LYZL6, LZTS2, MACC1, MAF, MAFA, MAGIX, MAML1, MANEAL, MANF, MAP1S, MAP2K2, MAP3K11, MAP7D1, MAPRE3, MARK4, MAST1,
MAST2, MATN4, MB, MBLAC2, MBTPS1, MC5R, MCM9, MED16, MED28, MEF2C, MEI1, MEMO1, METTL4, MGAT4A, MGLL, MIB1, MIB2, MIOS, MITF, MIXL1, MKRN2, MLXIP, MLYCD, MMP24, MND1,
MON2, MORC4, MOSPD1, MPHOSPH10, MPPE1, MPST, MRPL33, MRPS25, MRPS30, MRPS9, MS4A13, MTF1, MTIF2, MTMR14, MTMR2, MTSS1, MUC1, MUC12, MUC17, MUC20, MUC4, MUCL1, MUTYH, MXI1, MYBL1,
MYBL2, MYBPC3, MYC, MYD88, MYH14, MYL12A, MYL2, MYL9, MYLK4, MYO16, MYO1G, MYO7A, MYOC, MYSM1, NAA15, NAA30, NAA40, NACC2, NAGK, NANP, NAP1L4, NAP1L5, NASP, NAT8, NBPF15,
NCOA7, NDRG1, NDRG3, NDUFB6, NDUFS5, NECAB2, NEDD9, NEFH, NEK10, NET1, NEURL1B, NEUROD2, NFE2L1, NFE2L2, NFE2L3, NFIC, NFIX, NFKB2, NFKBIA, NFX1, NHEJ1, NICN1, NINJ2, NIPBL, NKAIN1,
NKAIN2, NKD2, NKX2-5, NMNAT2, NMNAT3, NOL4, NOL9, NOP16, NOTCH1, NOVA2, NPEPPS, NPNT, NPY5R, NQO2, NR2E3, NR4A1, NRBF2, NRXN2, NSA2, NT5C2, NTN5, NTNG2, NTSR2, NUCB1, NUDT16L1,
NUFIP1, NUMBL, NUP133, NUP210L, NUP50, NUP54, NXN, OIT3, OLFM1, ONECUT3, OPN1LW, OR10J1, OR11G2, OR2AT4, OR2B2, OR2B6, OR2V2, OR4D9, OR5AN1, OR5B17, OR6C75, OR8S1, ORAI1, ORAI3, ORMDL3,
OSGEP, OSGIN1, OTOS, OTUB1, OTUD5, OTUD7B, P2RX7, P2RY14, P2RY6, P4HTM, PACSIN1, PAK1, PAK2, PANK4, PAQR7, PAQR9, PARP1, PARP10, PATE4, PAX9, PBK, PCBD1, PCBD2, PCBP1, PCDH1,
PCDHGC5, PCM1, PCMT1, PCSK1N, PDE12, PDE7B, PDE9A, PDGFRA, PDS5A, PDXDC1, PDXP, PDZD8, PEBP1, PELP1, PET117, PEX3, PEX7, PFKFB3, PFKFB4, PGD, PGM2, PHF21A, PHF7, PHLDB1, PHLDB3,
PHYHD1, PIAS4, PIF1, PIGB, PIGQ, PIK3CD, PIK3CG, PIK3R3, PIM1, PIM2, PIP5K1C, PITX3, PIWIL2, PKHD1L1, PKIB, PKNOX1, PLAC1, PLAC8, PLAGL2, PLD5, PLEKHA1, PLEKHA4, PLEKHA7, PLEKHG6, PLEKHH2,
PLEKHM2, PLLP, PLRG1, PLS1, PLSCR3, PLXDC1, PLXNA3, PLXNB1, PLXND1, PM20D2, POC1A, PODN, POFUT1, POLA2, POLD3, POLK, POLN, POLR2A, POLR3C, POM121L2, POMGNT1, POU2F2, PPARD, PPIA, PPIAL4D,
PPIAL4E, PPIAL4G, PPIH, PPIL1, PPIP5K2, PPL, PPP1R15B, PPP1R16A, PPP1R3E, PPP2CA, PPP2R5B, PPP2R5D, PPP2R5E, PPP3CB, PPP3R1, PPRC1, PPT1, PRAF2, PRCD, PRDM1, PRDM12, PRDM13, PRDM6, PRELID2, PRG2,
PRKAA1, PRKACG, PRKCD, PROC, PROKR1, PRPF18, PRR7, PRSS16, PRSS48, PSG11, PSG6, PSKH1, PSMA3, PSME4, PTAFR, PTDSS1, PTGIS, PTH2, PTMS, PTPN11, PTPRH, PUM1, PUM2, PVALB, PVRIG,
PWWP2A, PXT1, PYGM, QRICH1, QSOX2, R3HCC1, RAB11FIP3, RAB11FIP5, RAB17, RAB24, RAB33B, RAB37, RAB3C, RAB40C, RABEP2, RAD21, RAD50, RAD54L, RAET1E, RAF1, RALBP1, RALGAPB, RALGPS1, RALGPS2, RAMP1,
RAP1GAP, RAPGEF6, RASD1, RASGRP1, RASL11A, RASSF1, RASSF3, RB1, RBAK, RBM17, RBM22, RBM3, RBM45, RBP1, RBP2, RBPJL, RCOR1, RDH10, RDM1, RFC1, RFPL4A, RFX1, RFX8, RFXANK, RGN,
RGPD5, RGR, RGS14, RGS7, RHO, RHOA, RHOB, RHOH, RHOT1, RHOXF2, RILP, RIMBP2, RIMBP3B, RIMS2, RIMS3, RMND1, RNASE10, RNASE11, RNASE9, RNASEH1, RNASEH2B, RNASET2, RNF103, RNF128, RNF182,
RNF212, RNF216, RNF220, RNF24, RNF4, ROPN1, RPL10A, RPL15, RPL37A, RPL38, RPP14, RPS16, RPS19BP1, RPS26, RPS28, RPTN, RRAGB, RREB1, RRM1, RRP12, RRP1B, RSPH1, RSPO3, RSPRY1, RTP4,
RUFY1, RUMY1, RUVBL2, RYBP, S100A11, S100A2, S100A6, S100G, S100PBP, S1PR5, SACK1F, SACK1H, SACM1L, SAFB, SAP130, SAP30BP, SARNP, SASH3, SASS6, SCAMP1, SCARB2, SCFD1, SCGB1A1, SCGB1D4, SCGB2A2,
SCML4, SCN8A, SCOC, SCPEP1, SCRN1, SDHAF2, SEC14L5, SEC22B, SEC22C, SEC61G, SECISBP2L, SELE, SEMA3B, SEMA3G, SEMA4F, SEMA5B, SENP2, SERAC1, SERPINA10, SERPINA3, SERPINB6, SERPINB9, SERPINE3, SERTAD1, SERTAD3,
SETMAR, SFPQ, SFTPB, SFXN1, SFXN5, SGK1, SH2B1, SH2D6, SH3BGRL2, SH3BP5, SH3PXD2B, SH3RF1, SH3TC1, SHB, SHBG, SHC2, SHE, SHISA2, SIGLEC6, SIPA1, SIX1, SKAP2, SLC10A4, SLC11A1, SLC15A2,
SLC16A10, SLC17A5, SLC1A4, SLC1A5, SLC20A1, SLC22A7, SLC24A5, SLC25A1, SLC25A28, SLC25A37, SLC25A38, SLC25A45, SLC25A5, SLC29A2, SLC2A14, SLC2A3, SLC35B2, SLC35B4, SLC37A1, SLC38A1, SLC39A5, SLC43A3, SLC44A3, SLC45A4, SLC4A5,
SLC6A13, SLC6A17, SLC6A20, SLC6A7, SLC75A1, SLC7A8, SLFNL1, SLPI, SMAD6, SMAP2, SMARCC1, SMC2, SMC3, SMOC1, SMPX, SMU1, SNAPC3, SNAPC5, SNED1, SNIP1, SNRNP35, SNX18, SNX21, SNX25, SORBS2,
SORCS2, SOS1, SOX14, SP100, SPACA4, SPATA3, SPATS1, SPATS2, SPCS2, SPI1, SPIB, SPPL3, SPRY4, SPTBN1, SPTBN2, SQLE, SRCAP, SRF, SRFBP1, SRGAP1, SRGAP3, SRL, SRP14, SRRM1, SRRM3,
SRRM4, SSPN, SSTR1, SSU72, SSX3, SSX4, ST3GAL1, ST3GAL3, ST7L, ST8SIA6, STAC2, STAM2, STAP2, STARD7, STAU1, STEAP2, STH, STK11, STK17A, STK32B, STK38, STRADB, STX11, STX1B, STYXL1,
SUB1, SUCNR1, SUMF1, SUN1, SVOP, SYNCRIP, SYNE2, SYNGR2, SYNGR3, SYNJ2, SYNPO2, SYNRG, SYT2, TAB1, TACSTD2, TADA2A, TAF11, TAF13, TAF7L, TAF8, TAS2R46, TATDN2, TBC1D22B, TBL1X, TBPL1,
TBX2, TCAP, TCERG1, TCF15, TCF23, TCF7L1, TCOF1, TCTN3, TECPR2, TEF, TESK2, TET1, TEX13B, TEX264, TEX9, TFRC, TGFA, TGFBR1, THAP3, THEM4, THOC1, THOP1, THRAP3, TIAL1, TIFAB,
TK2, TKT, TLK2, TLR9, TLX1, TM9SF4, TMC5, TMC7, TMCO2, TMCO5A, TMED7-TICAM2, TMEM100, TMEM150B, TMEM151B, TMEM187, TMEM202, TMEM213, TMEM217, TMEM218, TMEM41A, TMEM54, TMEM61, TMEM65, TMPPE, TMPRSS13,
TMPRSS5, TMPRSS9, TNFAIP2, TNFRSF10C, TNFRSF1B, TNFRSF21, TNFRSF8, TNFRSF9, TNIK, TNK1, TNPO3, TNRC18, TNS1, TNS3, TOMM7, TOP1MT, TPCN2, TPM1, TRAF3, TRAF3IP3, TRAFD1, TRANK1, TRAPPC3, TRAPPC9, TREX1,
TRH, TRIB1, TRIB3, TRIM13, TRIM23, TRIM47, TRIM50, TRIM62, TRIM8, TRIM9, TRMT11, TRPV4, TRUB1, TSEN2, TSLIG3B, TSNARE1, TSPAN18, TTC1, TTC12, TTC21A, TTC36, TTC39A, TTF1, TTYH2, TUBB2A,
TUBB8, TUBG2, TUSC2, TUT1, TXLNB, TXNDC15, TXNDC5, TYK2, TYMS, TYW1, UBA7, UBAP1, UBE2D2, UBE2F, UBE2H, UBE2I, UBE2K, UBE2Q1, UBE3C, UBN1, UBP1, UBR4, UBR7, UCMA, UGGT2,
UGT2B4, UHRF1, ULBP1, UNC119, UNC13C, UNC5A, UNC93B1, UNKL, UQCR11, UQCRH, UQCRHL, USO1, USP30, USP33, USP36, USP37, USP49, USP54, VAMP4, VAPA, VASN, VAV1, VCAN, VCF2, VEGFA,
VGLL4, VOPP1, VPS45, VTA1, VWA3A, VWF, WAS, WDR11, WDR36, WDR41, WDR48, WDR6, WDR75, WDR91, WFDC9, WIPF2, WNT10A, WSCD2, WTAP, XPO4, XPO6, XPO7, XPOT, XRCC1, XRCC5,
XRRA1, XTBD1, YES1, YJEFN3, YPEL5, YTHDF2, YWHAZ, ZBTB24, ZBTB34, ZBTB35, ZBTB43, ZBTB7B, ZBTB8A, ZC3H12A, ZC3H12D, ZC3H4, ZC3H6, ZC3HAV1L, ZCCHC12, ZCCHC3, ZCCHC9, ZCWPW1, ZFAND2B, ZFAND3, ZFR,
ZFYVE28, ZFYVE9, ZHX1, ZHX2, ZKSCAN4, ZMYM2, ZMYND12, ZNF141, ZNF160, ZNF184, ZNF212, ZNF227, ZNF274, ZNF277, ZNF280D, ZNF284, ZNF318, ZNF331, ZNF33A, ZNF341, ZNF347, ZNF37A, ZNF385A, ZNF407, ZNF449,
ZNF454, ZNF501, ZNF527, ZNF57, ZNF572, ZNF595, ZNF609, ZNF629, ZNF641, ZNF654, ZNF660, ZNF665, ZNF684, ZNF688, ZNF704, ZNF707, ZNF709, ZNF716, ZNF765, ZNF768, ZNF799, ZNF813, ZNF845, ZNF93, ZNHIT3,
ZNRF3, ZP1, ZSCAN10, ZSCAN23, ZSWIM4

Gene set: BCL6 25482012 ChIP-Seq CML-JURL-MK1 Human
Study: PMID:25482012
